Phenotype: abnormal hippocampus stratum lacunosum morphology
Species: Mus musculus
Database: Mouse Genome Informatics, Mammalian Phenotype annotations of single-gene genotypes
Description: any structural anomaly in the thin stratum in the hippocampus that is immediately deep to the molecular layer, and is superficial to the stratum radiatum
Identifier: MP:0011149
Parent terms: is a abnormal hippocampus layer morphology

Genes whose perturbation gives this phenotype (2):
- Caln1 (calneuron 1): Caln1<em1Mrkr>/Caln1<em1Mrkr> PMID:37355986
- Pura (purine rich element binding protein A): Pura<tm1Herm>/Pura<tm1Herm> PMID:22010047
